Gene set: GOBP_INTESTINAL_LIPID_ABSORPTION
Species: Mus musculus
Database: MSigDB 2026.2.Mm, GO biological process
Description: intestinal lipid absorption
Exact source: GO:0098856

Members (23):
Cldn2, Ldlr, Apoa4, Prap1, Lep, Npc1l1, Cldn15, Cyp8b1, Apoa1, Fabp2, Lima1, Cel, Abcg8, Pnlip, Dgat1, Cd36, Apoa2, Lpcat3, Enpp7, Abcg5, Soat2, Ugcg, Npc1
